# T cell migration

Organism: Canis lupus familiaris
Source: Gene Ontology annotations
Aspect: biological process
Evidence codes: IEA electronic annotation

The movement of a T cell within or between different tissues and organs of the body.

Genes annotated directly: involved in, IEA (4):
- GNAI1 (G protein subunit alpha i1)
- GPR15LG (G protein-coupled receptor 15 ligand)
- LOC111093726 (uncharacterized LOC111093726)
- S1PR1 (sphingosine-1-phosphate receptor 1)

Further genes annotated to more specific terms (15):
- SLC12A2 (solute carrier family 12 member 2)
- ITGAL (integrin subunit alpha L)
- CCR2 (C-C motif chemokine receptor 2)
- CD99 (CD99 molecule)
- GPR183 (G protein-coupled receptor 183)
- LOC119868795 (CD99 antigen-like)
- CCR6 (C-C motif chemokine receptor 6)
- CXCL10 (C-X-C motif chemokine ligand 10)
- XG (Xg glycoprotein)
- CXCL16 (C-X-C motif chemokine ligand 16)
- CCL3 (chemokine (C-C motif) ligand 3)
- A0A8I3S9C7
- PLEC (plectin)
- CCL26 (C-C motif chemokine ligand 26)
- CXCL11 (C-X-C motif chemokine ligand 11)

Identifier: GO:0072678
Synonyms: T lymphocyte migration; T-cell migration; T-lymphocyte migration
Parent terms: is a lymphocyte migration
Child terms with annotated genes: T cell chemotaxis (9); thymocyte migration (1); T cell extravasation (5)
